BCL11A (BCL11 transcription factor A) (part 1 of 3)
Homo sapiens, TFLink, small- and large-scale evidence

Targets (10185):
AAAS, AACS, AADAT, AAGAB, AAK1, AAMDC, AAMP, AANAT, AAR2, AARS1, AARS2, AASDH, AATF, ABCA12, ABCA2, ABCA3, ABCA5, ABCA6, ABCA7, ABCB10, ABCB6, ABCB7, ABCB8, ABCB9, ABCC1,
ABCC12, ABCC4, ABCC5, ABCC8, ABCD2, ABCD3, ABCD4, ABCE1, ABCF1, ABCF3, ABCG1, ABCG2, ABHD1, ABHD11, ABHD12, ABHD12B, ABHD13, ABHD14A-ACY1, ABHD14B, ABHD15, ABHD16A, ABHD17B, ABHD17C, ABHD18, ABHD2,
ABHD3, ABHD5, ABHD8, ABI1, ABI2, ABITRAM, ABL1, ABLIM1, ABR, ABT1, ABTB2, ACAA1, ACAA2, ACACA, ACAD10, ACAD11, ACAD8, ACAD9, ACADM, ACADS, ACADSB, ACADVL, ACAP2, ACAP3, ACAT1,
ACAT2, ACBD3, ACBD4, ACBD5, ACBD6, ACCS, ACE, ACER2, ACER3, ACHE, ACIN1, ACKR1, ACKR2, ACKR3, ACLY, ACO1, ACOT13, ACOT7, ACOT9, ACOX1, ACOX3, ACOXL, ACP2, ACP5, ACP6,
ACSBG1, ACSF3, ACSL3, ACSL4, ACSL5, ACSL6, ACSM1, ACSM3, ACTA2, ACTB, ACTG1, ACTL6B, ACTMAP, ACTN1, ACTN2, ACTN3, ACTR10, ACTR1B, ACTR2, ACTR3, ACTR3C, ACTR6, ACTR8, ACVR1, ACVR1B,
ACVR2A, ACVR2B, ACVRL1, ACY1, ACY3, ACYP1, ACYP2, ADA2, ADAM15, ADAM17, ADAM18, ADAM23, ADAM28, ADAM33, ADAM8, ADAM9, ADAMTS1, ADAMTS13, ADAMTS19, ADAMTS2, ADAMTS3, ADAMTS6, ADAMTS7, ADAMTSL4, ADAMTSL5,
ADAP1, ADAP2, ADAR, ADARB1, ADARB2, ADAT1, ADAT2, ADAT3, ADCK2, ADCY2, ADCY3, ADCY4, ADCY5, ADCY6, ADCY7, ADCY9, ADCYAP1, ADD1, ADD2, ADD3, ADGRA3, ADGRB3, ADGRD1, ADGRE2, ADGRE3,
ADGRE5, ADGRG1, ADGRG2, ADGRG5, ADGRV1, ADH5, ADH6, ADHFE1, ADIRF, ADK, ADM, ADM2, ADNP, ADO, ADORA2A, ADPGK, ADPRH, ADPRM, ADPRS, ADRA1D, ADRA2C, ADRB1, ADRM1, ADSL, ADSS1,
AEBP1, AEBP2, AFAP1, AFAP1L1, AFDN, AFF1, AFF3, AFF4, AFG1L, AFG2A, AFG2B, AFG3L2, AFMID, AFP, AFTPH, AGA, AGAP2, AGAP3, AGBL3, AGBL5, AGFG1, AGFG2, AGGF1, AGL, AGMO,
AGO2, AGO3, AGO4, AGPAT1, AGPAT2, AGPAT3, AGPAT4, AGPAT5, AGPS, AGRN, AGTPBP1, AHCTF1, AHCY, AHCYL1, AHCYL2, AHDC1, AHI1, AHNAK, AHNAK2, AHSA2P, AHSP, AICDA, AIFM1, AIFM2, AIG1,
AIM2, AIMP1, AIMP2, AIP, AJAP1, AJUBA, AK1, AK2, AK3, AK4, AK6, AK7, AKAP1, AKAP10, AKAP11, AKAP13, AKAP17A, AKAP19, AKAP5, AKAP7, AKAP8, AKAP8L, AKIP1, AKIRIN1, AKIRIN2,
AKNA, AKR1B1, AKR1B15, AKR1D1, AKR7A2, AKR7L, AKT1, AKT2, AKTIP, ALAD, ALAS1, ALDH16A1, ALDH1A2, ALDH1B1, ALDH3A2, ALDH3B1, ALDH5A1, ALDH6A1, ALDOA, ALG1, ALG10B, ALG11, ALG12, ALG14, ALG1L2,
ALG2, ALG3, ALG5, ALG6, ALG8, ALG9, ALK, ALKBH1, ALKBH2, ALKBH3, ALKBH4, ALKBH5, ALKBH6, ALKBH8, ALOX5, ALOX5AP, ALOXE3, ALPI, ALPK1, ALX3, AMACR, AMBRA1, AMD1, AMDHD1, AMDHD2,
AMER1, AMFR, AMH, AMIGO3, AMN1, AMPD2, AMPD3, AMPH, AMZ2, ANAPC10, ANAPC13, ANAPC15, ANAPC16, ANAPC2, ANAPC5, ANG, ANGEL1, ANGEL2, ANGPTL6, ANGPTL8, ANK1, ANK2, ANK3, ANKAR, ANKDD1A,
ANKFY1, ANKH, ANKHD1, ANKHD1-EIF4EBP3, ANKIB1, ANKLE1, ANKLE2, ANKMY1, ANKMY2, ANKRD10, ANKRD11, ANKRD12, ANKRD13A, ANKRD13C, ANKRD13C-DT, ANKRD13D, ANKRD16, ANKRD17, ANKRD18B, ANKRD23, ANKRD26, ANKRD27, ANKRD28, ANKRD31, ANKRD33B,
ANKRD34A, ANKRD37, ANKRD39, ANKRD40, ANKRD44, ANKRD46, ANKRD50, ANKRD53, ANKRD60, ANKRD9, ANKS1A, ANKS1B, ANKS3, ANKS6, ANKZF1, ANO1, ANO10, ANO3, ANO6, ANO8, ANO9, ANP32A, ANP32B, ANP32E, ANPEP,
ANTKMT, ANXA1, ANXA11, ANXA2, ANXA2R, ANXA3, ANXA4, ANXA5, ANXA6, ANXA8L1, AOPEP, AP1AR, AP1B1, AP1G1, AP1S2, AP1S3, AP2A1, AP2A2, AP2B1, AP2S1, AP3B1, AP3D1, AP3M1, AP3M2, AP3S1,
AP3S2, AP4B1, AP4E1, AP4M1, AP4S1, AP5B1, AP5S1, AP5Z1, APAF1, APBA1, APBA3, APBB1, APBB1IP, APBB3, APC2, APEH, APELA, APEX1, APEX2, APH1A, APH1B, API5, APIP, APLP2, APMAP,
APOBEC3B, APOBEC3C, APOBEC3D, APOBEC3H, APOBR, APOC1, APOC2, APOL1, APOL4, APOL6, APOLD1, APOM, APOOL, APPL1, APPL2, APRT, APTX, AQP11, AQP5, AQP6, AQR, ARAP1, ARAP2, ARAP3, ARB2A,
ARC, AREG, AREL1, ARF1, ARF3, ARF5, ARF6, ARFGAP1, ARFGAP2, ARFGEF1, ARFGEF2, ARFGEF3, ARFIP1, ARFRP1, ARG2, ARGLU1, ARHGAP1, ARHGAP10, ARHGAP11A, ARHGAP12, ARHGAP15, ARHGAP17, ARHGAP18, ARHGAP21, ARHGAP22,
ARHGAP24, ARHGAP25, ARHGAP26, ARHGAP30, ARHGAP31, ARHGAP32, ARHGAP4, ARHGAP45, ARHGAP5, ARHGAP9, ARHGDIA, ARHGDIB, ARHGEF1, ARHGEF10, ARHGEF11, ARHGEF12, ARHGEF17, ARHGEF18, ARHGEF19, ARHGEF2, ARHGEF3, ARHGEF33, ARHGEF37, ARHGEF39, ARHGEF4,
ARHGEF40, ARHGEF7, ARHGEF9, ARID1A, ARID1B, ARID2, ARID3A, ARID3B, ARID4A, ARID4B, ARID5A, ARID5B, ARIH1, ARIH2, ARIH2OS, ARK2N, ARL1, ARL10, ARL13B, ARL14EP, ARL14EPL, ARL15, ARL16, ARL2, ARL2-SNX15,
ARL2BP, ARL3, ARL4A, ARL5A, ARL5B, ARL6IP1, ARL6IP5, ARL8A, ARL8B, ARLN, ARMC10, ARMC2, ARMC5, ARMC6, ARMC7, ARMC8, ARMC9, ARMCX4, ARMH1, ARMH3, ARMH4, ARNT, ARPC1A, ARPC2, ARPC3,
ARPC4, ARPC4-TTLL3, ARPC5, ARPC5L, ARPP19, ARPP21, ARRB1, ARRDC1, ARRDC2, ARRDC3, ARSA, ARSB, ARSG, ARSK, ART5, ARTN, ARV1, ARVCF, ASAH1, ASAH2B, ASAP1, ASAP2, ASB13, ASB2, ASB3,
ASB6, ASB7, ASB8, ASCC1, ASCC2, ASDURF, ASF1A, ASF1B, ASH1L, ASH2L, ASIC4, ASL, ASMTL, ASNS, ASNSD1, ASPHD1, ASPHD2, ASPSCR1, ASS1, ASTE1, ASTL, ASTN2, ASXL1, ASXL2, ATAD2,
ATAD2B, ATAD3A, ATAD3B, ATAD5, ATAT1, ATE1, ATF1, ATF2, ATF3, ATF4, ATF5, ATF6, ATF7, ATF7-NPFF, ATF7IP, ATF7IP2, ATG10, ATG101, ATG12, ATG13, ATG14, ATG16L1, ATG16L2, ATG2A, ATG3,
ATG4A, ATG4B, ATG4C, ATG4D, ATG5, ATG7, ATG9A, ATG9B, ATL1, ATL2, ATL3, ATM, ATMIN, ATN1, ATOSB, ATOX1, ATP10D, ATP11A, ATP11B, ATP13A2, ATP13A4, ATP1A1, ATP1A3, ATP1B1, ATP1B3,
ATP23, ATP2A1, ATP2A2, ATP2A3, ATP2B1, ATP2B2, ATP2B3, ATP2C1, ATP5F1A, ATP5F1B, ATP5F1C, ATP5F1D, ATP5F1E, ATP5IF1, ATP5MC1, ATP5MC2, ATP5ME, ATP5MF, ATP5MF-PTCD1, ATP5MJ, ATP5MK, ATP5PB, ATP5PD, ATP5PF, ATP6AP1L,
ATP6AP2, ATP6V0A1, ATP6V0A2, ATP6V0C, ATP6V0D1, ATP6V0E1, ATP6V0E2, ATP6V1B2, ATP6V1D, ATP6V1E1, ATP6V1E2, ATP6V1G1, ATP6V1G2, ATP6V1G2-DDX39B, ATP6V1H, ATP7A, ATP7B, ATP8A1, ATP8B2, ATP8B3, ATP8B4, ATP9B, ATPAF1, ATPAF2, ATPSCKMT,
ATR, ATRIP, ATRN, ATXN1, ATXN10, ATXN1L, ATXN2, ATXN2L, ATXN3, ATXN7, ATXN7L1, ATXN7L3, AUH, AUNIP, AUP1, AURKA, AURKAIP1, AURKB, AURKC, AUTS2, AVPI1, AVPR2, AXDND1, AXIN1, AXIN2,
AXL, AZI2, AZIN1, AZU1, B2M, B3GALNT2, B3GALT4, B3GALT6, B3GAT3, B3GLCT, B3GNT2, B3GNT5, B3GNT6, B3GNT7, B3GNT8, B4GALNT3, B4GALNT4, B4GALT1, B4GALT2, B4GALT4, B4GALT5, B4GALT6, B4GALT7, B4GAT1, B9D1,
BABAM1, BABAM2, BACE2, BACH1, BAG1, BAG2, BAG4, BAG5, BAG6, BAHCC1, BAIAP2, BAIAP2L2, BAIAP3, BAMBI, BANF1, BANK1, BANP, BAP1, BAP18, BARD1, BARHL1, BARHL2, BASP1, BATF, BATF2,
BATF3, BAX, BAZ1B, BAZ2A, BAZ2B, BBC3, BBIP1, BBLN, BBOF1, BBS1, BBS10, BBS2, BBS4, BBX, BCAM, BCAP29, BCAP31, BCAR1, BCAR3, BCAS2, BCAS4, BCAT1, BCAT2, BCCIP, BCDIN3D,
BCKDHB, BCKDK, BCL10, BCL11A, BCL11B, BCL2, BCL2A1, BCL2L11, BCL2L12, BCL2L13, BCL2L2, BCL3, BCL6B, BCL7B, BCL7C, BCL9L, BCLAF1, BCOR, BCORL1, BDH1, BDP1, BEAN1, BECN1, BEGAIN, BEND3,
BEND6, BEST1, BET1L, BFAR, BFSP1, BFSP2, BHLHA15, BHLHE22, BHLHE23, BHLHE40, BHLHE41, BICD1, BICD2, BICDL1, BICRA, BICRAL, BIN1, BIN2, BIRC2, BIRC3, BIRC5, BIRC6, BIVM, BIVM-ERCC5, BKGD,
BLK, BLMH, BLNK, BLOC1S2, BLOC1S3, BLOC1S5, BLOC1S5-TXNDC5, BLOC1S6, BLTP1, BLTP2, BLVRA, BLVRB, BLZF1, BMAL2, BMF, BMI1, BMP1, BMP2, BMP2K, BMP5, BMP8B, BMPER, BMPR1A, BMPR1B, BMPR2,
BMS1, BNC1, BNIP1, BNIP3, BNIP3L, BNIP5, BOD1, BOD1L1, BOLA1, BOLA3, BOP1, BORA, BORCS5, BORCS7-ASMT, BORCS8, BPGM, BPNT2, BPTF, BRAF, BRAP, BRAT1, BRCA1, BRCC3, BRD1, BRD10,
BRD2, BRD3, BRD4, BRD9, BRF1, BRF2, BRI3, BRI3BP, BRIX1, BRMS1, BRMS1L, BROX, BRPF1, BRPF3, BRSK1, BRWD1, BSCL2, BSDC1, BSG, BSND, BST2, BTAF1, BTBD1, BTBD10, BTBD19,
BTBD3, BTBD6, BTBD7, BTF3L4, BTG1, BTG2, BTG4, BTK, BTRC, BUB1, BUB1B, BUB3, BUD13, BUD23, BUD31, BYSL, BZW1, BZW2, C10orf143, C11orf21, C11orf24, C11orf42, C11orf68, C11orf71, C11orf96,
C11orf98, C12orf42, C12orf57, C12orf60, C12orf76, C14orf119, C14orf132, C14orf93, C15orf40, C15orf61, C15orf62, C16orf46, C16orf54, C16orf86, C17orf100, C17orf75, C18orf21, C18orf32, C18orf54, C19orf25, C19orf33, C19orf38, C19orf44, C19orf47, C19orf48P,
C19orf53, C19orf73, C19orf81, C19orf85, C1GALT1, C1GALT1C1, C1orf122, C1orf159, C1orf174, C1orf198, C1orf21, C1orf216, C1orf232, C1orf50, C1orf52, C1orf53, C1orf56, C1orf94, C1QTNF12, C1QTNF6, C1QTNF9B, C1RL, C1S, C2, C20orf144,
C20orf204, C21orf58, C21orf91, C22orf46P, C2CD2, C2CD2L, C2CD3, C2CD4C, C2CD5, C2orf68, C2orf76, C2orf92, C3, C3orf38, C3orf52, C3orf62, C3orf70, C3orf80, C3orf86P, C4orf33, C4orf36, C4orf46, C5orf15, C5orf22, C5orf24,
C5orf34, C6orf120, C6orf47, C6orf52, C6orf62, C6orf89, C8G, C8orf33, C8orf44, C8orf58, C8orf76, C8orf82, C9orf43, C9orf72, C9orf85, CA1, CA13, CA2, CA3, CA8, CAAP1, CAB39, CAB39L, CABIN1, CABLES1,
CABLES2, CABP7, CABYR, CACFD1, CACHD1, CACNA1A, CACNA1B, CACNA1D, CACNA1H, CACNA2D4, CACNB2, CACNB3, CACNG4, CACNG6, CACNG7, CACTIN, CACUL1, CACYBP, CADM2, CAGE1, CALCA, CALCB, CALCOCO2, CALD1, CALM1,
CALM2, CALM3, CALML5, CALR, CALR3, CAMK1D, CAMK1G, CAMK2D, CAMK2G, CAMKK1, CAMKK2, CAMKMT, CAMLG, CAMP, CAMSAP2, CAMSAP3, CAMTA1, CAMTA2, CAND1, CANX, CAP1, CAPN1, CAPN10, CAPN12, CAPN14,
CAPN15, CAPN5, CAPN7, CAPN8, CAPNS1, CAPRIN1, CAPRIN2, CAPS2, CAPZA1, CAPZB, CARD10, CARD19, CARD8, CARF, CARHSP1, CARINH, CARM1, CARMIL1, CARMIL2, CARNMT1, CARS2, CASKIN1, CASKIN2, CASP10, CASP3,
CASP6, CASP8, CASP9, CAST, CASTOR1, CASTOR3P, CAT, CATSPER1, CATSPER4, CATSPERD, CATSPERZ, CAV1, CAVIN2, CAVIN3, CBARP, CBFA2T2, CBFA2T3, CBFB, CBL, CBLL1, CBLN3, CBX1, CBX2, CBX3, CBX4,
CBX5, CBX6, CBX7, CBX8, CC2D1B, CCAR1, CCAR2, CCDC102A, CCDC102B, CCDC106, CCDC107, CCDC110, CCDC12, CCDC121, CCDC122, CCDC124, CCDC125, CCDC126, CCDC127, CCDC13, CCDC134, CCDC136, CCDC137, CCDC138, CCDC141,
CCDC142, CCDC146, CCDC148, CCDC15, CCDC157, CCDC163, CCDC18, CCDC181, CCDC183, CCDC186, CCDC187, CCDC192, CCDC24, CCDC25, CCDC27, CCDC28A-AS1, CCDC3, CCDC32, CCDC33, CCDC38, CCDC40, CCDC42, CCDC43, CCDC47, CCDC50,
CCDC51, CCDC57, CCDC59, CCDC6, CCDC62, CCDC66, CCDC68, CCDC69, CCDC7, CCDC71, CCDC71L, CCDC77, CCDC78, CCDC85A, CCDC85B, CCDC85C, CCDC86, CCDC88A, CCDC88B, CCDC88C, CCDC89, CCDC9, CCDC90B, CCDC91, CCDC92,
CCDC97, CCER2, CCL13, CCL15, CCL15-CCL14, CCL17, CCL22, CCL25, CCL27, CCL28, CCL3, CCL3L1, CCL4, CCL5, CCN1, CCN2, CCN5, CCNA2, CCNB1IP1, CCNC, CCND1, CCND2, CCND3, CCNDBP1, CCNE1,
CCNE2, CCNF, CCNG1, CCNG2, CCNI, CCNJ, CCNK, CCNL1, CCNL2, CCNT1, CCNT2, CCNY, CCPG1, CCR1, CCR5, CCR7, CCR8, CCR9, CCRL2, CCS, CCSER2, CCT2, CCT3, CCT4, CCT5,
CCT6A, CCT6B, CCT7, CCT8, CD101, CD109, CD151, CD163L1, CD164, CD19, CD1D, CD200, CD200R1, CD209, CD22, CD226, CD24, CD244, CD248, CD27, CD274, CD28, CD2AP, CD2BP2, CD300A,
CD300H, CD300LG, CD36, CD37, CD38, CD40, CD44, CD46, CD48, CD53, CD55, CD58, CD59, CD63, CD68, CD69, CD70, CD72, CD74, CD79A, CD79B, CD80, CD81, CD82, CD86,
CD93, CD96, CD99, CD99L2, CDADC1, CDC123, CDC14B, CDC16, CDC25A, CDC25B, CDC25C, CDC26, CDC34, CDC37, CDC37L1, CDC40, CDC42, CDC42BPA, CDC42BPB, CDC42EP2, CDC42EP3, CDC42EP4, CDC42SE1, CDC42SE2, CDC45,
CDC50A, CDC5L, CDC6, CDC7, CDC73, CDCA2, CDCA3, CDCA4, CDCA7, CDCA7L, CDH1, CDH10, CDH15, CDH17, CDH2, CDH22, CDH24, CDH8, CDHR2, CDHR3, CDHR5, CDIN1, CDIP1, CDIPT, CDK1,
CDK10, CDK11A, CDK11B, CDK12, CDK13, CDK16, CDK17, CDK19, CDK2AP1, CDK2AP2, CDK4, CDK5, CDK5R1, CDK5RAP1, CDK6, CDK7, CDK8, CDK9, CDKAL1, CDKL1, CDKL3, CDKN1A, CDKN1B, CDKN1C, CDKN2A,
CDKN2AIP, CDKN2B, CDKN2C, CDKN2D, CDKN3, CDNF, CDON, CDPF1, CDR2, CDS2, CDT1, CDV3, CDX1, CDYL, CDYL2, CEACAM1, CEACAM19, CEBPA, CEBPB, CEBPG, CEBPZ, CEBPZOS, CELA2B, CELF1, CELF5,
CELF6, CELSR1, CELSR2, CELSR3, CEMIP2, CEMP1, CENATAC, CENPB, CENPBD1P, CENPE, CENPH, CENPK, CENPM, CENPN, CENPO, CENPP, CENPQ, CENPS, CENPS-CORT, CENPT, CENPU, CENPV, CENPW, CEP112, CEP120,
CEP128, CEP131, CEP135, CEP170, CEP170B, CEP19, CEP192, CEP290, CEP295, CEP350, CEP43, CEP44, CEP57, CEP57L1, CEP63, CEP68, CEP72, CEP76, CEP78, CEP83, CEP85, CEP85L, CEP89, CEP95, CEP97,
CEPT1, CER1, CERCAM, CERS4, CERS5, CERS6, CES1, CES2, CETN3, CFAP119, CFAP126, CFAP184, CFAP20, CFAP206, CFAP20DC, CFAP221, CFAP251, CFAP276, CFAP298, CFAP298-TCP10L, CFAP418, CFAP52, CFAP53, CFAP54, CFAP57,
CFAP61, CFAP68, CFAP69, CFAP74, CFAP97, CFAP97D1, CFAP99, CFB, CFDP1, CFL1, CFL2, CFLAR, CFP, CGA, CGAS, CGGBP1, CGREF1, CGRRF1, CHAF1A, CHAF1B, CHAMP1, CHCHD1, CHCHD10, CHCHD2, CHCHD4,
CHCHD7, CHCT1, CHD1, CHD1L, CHD2, CHD3, CHD4, CHD7, CHD8, CHD9, CHDH, CHEK2, CHERP, CHFR, CHI3L2, CHIC2, CHID1, CHKA, CHKB, CHLSN, CHML, CHMP1A, CHMP1B, CHMP2A, CHMP3,
CHMP4A, CHMP5, CHMP6, CHMP7, CHN2, CHORDC1, CHP1, CHPF, CHPT1, CHRAC1, CHRDL2, CHRNA1, CHRNA5, CHRNA6, CHRNB1, CHRND, CHST1, CHST10, CHST11, CHST12, CHST14, CHST2, CHST7, CHST8, CHST9,
CHSY1, CHTF18, CHTF8, CHTOP, CHUK, CHURC1, CHURC1-FNTB, CIAO1, CIAO2A, CIAO2B, CIAPIN1, CIB1, CIB2, CIC, CIDEB, CIITA, CILK1, CILP2, CIMAP1B, CINP, CIP2A, CIPC, CIRBP, CIROZ, CIRSR,
CISD1, CISD2, CISD3, CISH, CITED2, CIZ1, CKAP2, CKAP5, CKB, CKLF, CKLF-CMTM1, CKS1B, CKS2, CLASP1, CLASP2, CLASRP, CLBA1, CLCA2, CLCC1, CLCF1, CLCN2, CLCN3, CLCN4, CLCN6, CLCN7,
CLDN11, CLDN12, CLDN14, CLDN23, CLDN3, CLDN6, CLDN7, CLDND1, CLDND2, CLEC10A, CLEC16A, CLEC17A, CLEC2D, CLEC7A, CLECL1, CLHC1, CLIC3, CLIC4, CLIC5, CLIC6, CLINT1, CLIP1, CLIP2, CLIP4, CLK1,
CLK2, CLK3, CLMB, CLMP, CLN3, CLN5, CLN6, CLN8, CLNK, CLNS1A, CLOCK, CLP1, CLPB, CLPP, CLPTM1, CLPTM1L, CLPX, CLSPN, CLSTN1, CLSTN2, CLSTN3, CLTA, CLTB, CLTC, CLTCL1,
CLU, CLUH, CLYBL, CMA1, CMAS, CMC1, CMC2, CMC4, CMIP, CMPK1, CMPK2, CMTM4, CMTM7, CMTR1, CNBD2, CNDP2, CNEP1R1, CNGA1, CNIH1, CNIH3, CNKSR3, CNN1, CNN3, CNNM3, CNNM4,
CNOT1, CNOT10, CNOT11, CNOT2, CNOT4, CNOT6, CNOT6L, CNOT7, CNOT8, CNOT9, CNP, CNPPD1, CNPY2, CNPY3, CNPY4, CNR1, CNST, CNTLN, CNTN2, CNTN4, CNTNAP2, CNTRL, CNTROB, COA1, COA4,
COA5, COA6, COA7, COA8, COASY, COBL, COBLL1, COG2, COG3, COG4, COG6, COG8, COIL, COL16A1, COL17A1, COL18A1, COL1A1, COL22A1, COL23A1, COL27A1, COL4A1, COL6A1, COL6A2, COL7A1, COL8A2,
COL9A3, COLEC12, COLGALT1, COMMD1, COMMD10, COMMD2, COMMD3, COMMD3-BMI1, COMMD4, COMMD5, COMMD6, COMMD7, COMMD8, COMT, COMTD1, COP1, COPA, COPB1, COPB2, COPG1, COPRS, COPS2, COPS3, COPS4, COPS5,
COPS6, COPS7A, COPS7B, COPS8, COPS9, COPZ1, COPZ2, COQ10B, COQ2, COQ3, COQ4, COQ5, COQ6, COQ7, COQ8A, COQ8B, COQ9, CORIN, CORO1A, CORO1B, CORO1C, CORO2A, CORO6, CORO7, CORO7-PAM16,
COX10, COX11, COX14, COX15, COX16, COX17, COX18, COX20, COX4I1, COX5A, COX5B, COX7A2, COX7B, COX8A, COXFA4, COXFA4L3, CPAMD8, CPAP, CPEB1, CPEB2, CPEB3, CPEB4, CPLX1, CPLX3, CPNE1,
CPNE2, CPNE7, CPNE8, CPO, CPOX, CPPED1, CPQ, CPS1, CPSF1, CPSF2, CPSF3, CPSF4, CPSF7, CPT1A, CPT1C, CPT2, CPTP, CPVL, CR1L, CR2, CRABP2, CRACR2B, CRADD, CRAMP1, CRAT,
CRBN, CRCP, CREB1, CREB3, CREB3L4, CREB5, CREBBP, CREBL2, CREBRF, CREBZF, CREG1, CRELD1, CRELD2, CREM, CRHR1, CRIP1, CRIP2, CRIPTO, CRISPLD1, CRK, CRKL, CRLF2, CRLF3, CRLS1, CRMP1,
CROCC, CROCC2, CRTAC1, CRTAP, CRTC1, CRTC3, CRX, CRY1, CRY2, CRYBA2, CRYBB1, CRYBG1, CRYBG3, CRYL1, CRYZ, CRYZL1, CS, CSAD, CSDE1, CSF1, CSF2, CSF2RB, CSF3, CSGALNACT2, CSK,
CSKMT, CSMD2, CSNK1A1, CSNK1D, CSNK1E, CSNK1G1, CSNK1G2, CSNK1G3, CSNK2A2, CSNK2B, CSPP1, CSRNP1, CSRNP2, CSRP1, CSRP2, CST3, CST6, CSTB, CSTF1, CSTF2T, CSTF3, CSTPP1, CTBP1, CTBP2, CTC1,
CTCF, CTDNEP1, CTDP1, CTDSP1, CTDSP2, CTDSPL2, CTH, CTHRC1, CTNNA1, CTNNAL1, CTNNB1, CTNNBIP1, CTNND1, CTNND2, CTNS, CTR9, CTRB1, CTSA, CTSB, CTSC, CTSE, CTSS, CTSZ, CTTN, CTTNBP2,
CTTNBP2NL, CTU1, CTU2, CTXN2, CTXN3, CUEDC1, CUEDC2, CUL3, CUL4A, CUL4B, CUL5, CUL7, CUL9, CUTA, CUTC, CUX1, CWC22, CWC25, CWC27, CXCL16, CXCR3, CXCR4, CXXC1, CXXC4, CXXC5,
CYB561, CYB561A3, CYB5D1, CYB5D2, CYB5R1, CYB5R3, CYB5R4, CYBA, CYBC1, CYBRD1, CYC1, CYCS, CYFIP2, CYP1A1, CYP1B1, CYP20A1, CYP24A1, CYP26A1, CYP26B1, CYP26C1, CYP27A1, CYP2E1, CYP2R1, CYP2U1, CYP2W1,
CYP46A1, CYP4V2, CYP51A1, CYREN, CYRIB, CYS1, CYSRT1, CYTH1, CYTH3, CYTH4, CYTIP, CZIB, D2HGDH, DAAM1, DAB1, DACT2, DACT3, DAD1, DAG1, DAGLB, DALRD3, DAO, DAP, DAP3, DAPK1,
DAPK3, DAPP1, DARS1, DARS2, DAXX, DAZAP1, DAZL, DBF4, DBF4B, DBI, DBNDD1, DBNDD2, DBNL, DBP, DBT, DCAF1, DCAF11, DCAF13, DCAF16, DCAF17, DCAF5, DCAF6, DCAF7, DCAF8, DCAKD,
DCBLD2, DCDC2, DCHS1, DCK, DCLK3, DCLRE1A, DCLRE1B, DCLRE1C, DCP1A, DCP1B, DCP2, DCPH1, DCTD, DCTN1, DCTN2, DCTN4, DCTN5, DCTN6, DCUN1D1, DCUN1D2, DCUN1D3, DCUN1D4, DCUN1D5, DCXR, DDA1,
DDAH2, DDB1, DDB2, DDHD1, DDHD2, DDI2, DDIAS, DDIT3, DDIT4, DDN, DDOST, DDR1, DDR2, DDX1, DDX10, DDX18, DDX19A, DDX19B, DDX20, DDX21, DDX23, DDX24, DDX25, DDX27, DDX28,
DDX31, DDX3X, DDX41, DDX42, DDX46, DDX47, DDX49, DDX5, DDX50, DDX51, DDX52, DDX53, DDX54, DDX55, DDX59, DDX6, DDX60, DEAF1, DECR1, DECR2, DEDD2, DEF6, DEF8, DEGS1, DEK,
DELE1, DENND10, DENND1B, DENND1C, DENND2B, DENND2C, DENND2D, DENND3, DENND4A, DENND4B, DENND4C, DENND5A, DENND6A, DENND6B, DENR, DEPDC1, DEPDC1B, DEPDC4, DEPDC5, DEPDC7, DEPP1, DEPTOR, DERA, DERL1, DERPC,
DES, DESI1, DET1, DFFA, DGAT1, DGAT2L6, DGCR2, DGCR6L, DGCR8, DGKA, DGKD, DGKE, DGKH, DGKI, DGKQ, DGKZ, DGLUCY, DGUOK, DHCR24, DHCR7, DHDDS, DHFR, DHFR2, DHODH, DHPS,
DHRS12, DHRS13, DHRS3, DHRS4L2, DHRS7, DHTKD1, DHX15, DHX16, DHX29, DHX30, DHX32, DHX33, DHX35, DHX36, DHX37, DHX38, DHX57, DHX8, DIABLO, DIAPH1, DICER1, DIDO1, DIO2, DIO3, DIP2A,
DIP2B, DIPK1A, DIPK1B, DIPK2A, DIS3, DIS3L, DIS3L2, DISC1, DISP2, DIXDC1, DKC1, DKKL1, DLAT, DLD, DLEC1, DLEU1, DLG1, DLG4, DLGAP1, DLGAP5, DLK2, DLL1, DLL3, DLST, DLX5,
DMAC2L, DMAP1, DMC1, DMGDH, DMKN, DMRT1, DMTF1, DMTN, DMWD, DMXL1, DMXL2, DNA2, DNAAF1, DNAAF19, DNAAF2, DNAAF6, DNAAF8, DNAAF9, DNAH10, DNAH12, DNAH14, DNAH17, DNAH7, DNAH8, DNAI1,
DNAI3, DNAI4, DNAI7, DNAJA1, DNAJA2, DNAJA3, DNAJA4, DNAJB1, DNAJB11, DNAJB12, DNAJB14, DNAJB2, DNAJB4, DNAJB6, DNAJC1, DNAJC10, DNAJC11, DNAJC14, DNAJC16, DNAJC18, DNAJC19, DNAJC2, DNAJC21, DNAJC22, DNAJC24,
DNAJC25, DNAJC25-GNG10, DNAJC27, DNAJC3, DNAJC30, DNAJC4, DNAJC5, DNAJC6, DNAL1, DNASE1, DNASE1L1, DNASE1L2, DNASE1L3, DNASE2, DNER, DNLZ, DNM1, DNM1L, DNM2, DNM3, DNMBP, DNMT1, DNMT3A, DNMT3B, DNPH1,
DNTTIP1, DNTTIP2, DOCK10, DOCK2, DOCK3, DOCK6, DOCK7, DOCK8, DOCK9, DOK1, DOK2, DOK3, DOK6, DOLK, DONSON, DOP1A, DOP1B, DOT1L, DPAGT1, DPCD, DPF1, DPH1, DPH2, DPH3, DPH5,
DPH6, DPH7, DPM1, DPP3, DPP4, DPP6, DPP7, DPP8, DPP9, DPY19L1, DPY19L3, DPY19L4, DPY30, DPYS, DPYSL2, DPYSL4, DR1, DRAM1, DRAM2, DRAP1, DRAXIN, DRC4, DRC8, DRD1, DRG1,
DRG2, DROSHA, DSCAML1, DSCC1, DSE, DSN1, DST, DSTYK, DTD1, DTD2, DTHD1, DTL, DTNB, DTNBP1, DTWD1, DTWD2, DTX1, DTX3L, DTX4, DTYMK, DUS1L, DUS2, DUSP1, DUSP10, DUSP12,
DUSP16, DUSP19, DUSP2, DUSP21, DUSP22, DUSP28, DUSP3, DUSP4, DUSP5, DUSP6, DUSP8, DUSP9, DUT, DVL1, DVL2, DVL3, DXO, DYNC1H1, DYNC1I2, DYNC1LI2, DYNC2H1, DYNC2I1, DYNC2I2, DYNLL1, DYNLL2,
DYNLRB1, DYNLT1, DYNLT2, DYNLT2B, DYNLT3, DYNLT4, DYRK1A, DYRK1B, DYRK2, DYRK3, DYRK4, DYSF, DZANK1, DZIP1L, DZIP3, E2F1, E2F3, E2F4, E2F5, E2F6, E2F7, E2F8, E4F1, EAF1, EAF2,
EAPP, EARS2, EBAG9, EBF1, EBF3, EBF4, EBI3, EBNA1BP2, EBP, EBPL, ECD, ECE1, ECE2, ECEL1, ECH1, ECHDC2, ECHDC3, ECHS1, ECI1, ECI2, ECSIT, EDC3, EDC4, EDDM3B, EDEM1,
EDEM3, EDF1, EDN1, EDRF1, EEA1, EED, EEF1A1, EEF1A2, EEF1AKMT2, EEF1AKMT4, EEF1AKMT4-ECE2, EEF1B2, EEF1D, EEF2, EEF2K, EEF2KMT, EEFSEC, EEIG1, EEIG2, EEPD1, EFCAB11, EFCAB13, EFCAB5, EFCAB6, EFCAB7,
EFEMP2, EFHB, EFHC1, EFHD1, EFHD2, EFL1, EFNA1, EFNA2, EFNA3, EFNA4, EFNA5, EFNB1, EFNB2, EFR3B, EFTUD2, EGLN1, EGLN2, EGR1, EGR2, EGR3, EGR4, EHBP1, EHBP1L1, EHD1, EHD4,
EHF, EHMT1, EHMT2, EID1, EID2B, EIF1, EIF1AD, EIF1B, EIF2A, EIF2AK1, EIF2AK2, EIF2AK3, EIF2AK4, EIF2B1, EIF2B4, EIF2B5, EIF2D, EIF2S1, EIF2S2, EIF2S3, EIF3A, EIF3B, EIF3D, EIF3E, EIF3F,
EIF3G, EIF3J, EIF3K, EIF3M, EIF4A1, EIF4A2, EIF4A3, EIF4E, EIF4E1B, EIF4E2, EIF4E3, EIF4EBP3, EIF4ENIF1, EIF4G2, EIF4H, EIF5, EIF5A, EIF5B, EIF6, EIPR1, ELAC1, ELAC2, ELANE, ELAPOR1, ELAVL1,
ELAVL3, ELF1, ELF2, ELF4, ELFN2, ELK1, ELK3, ELK4, ELL, ELL2, ELL3, ELMO1, ELMO2, ELMOD2, ELMOD3, ELN, ELOB, ELOC, ELOF1, ELOVL1, ELOVL2, ELOVL5, ELOVL6, ELP1, ELP2,
ELP3, ELP5, ELP6, EMC1, EMC10, EMC2, EMC3, EMC4, EMC6, EMC7, EMC8, EMC9, EME2, EMG1, EMID1, EMILIN1, EMILIN2, EMILIN3, EML1, EML2, EML3, EML4, EMX1, EN1, EN2,
ENAH, ENC1, ENDOV, ENGASE, ENHO, ENKUR, ENO1, ENO3, ENO4, ENOPH1, ENOSF1, ENOX2, ENPP2, ENPP3, ENTPD2, ENTPD5, ENTPD6, ENTPD7, ENTR1, ENY2, EOGT, EOLA1, EOLA2, EOMES, EP300,
EP400, EP400P1, EPAS1, EPB41, EPB41L2, EPB41L5, EPC1, EPC2, EPDR1, EPG5, EPHA6, EPHA8, EPHB1, EPHB2, EPHB3, EPHB4, EPHX1, EPHX4, EPM2A, EPM2AIP1, EPN1, EPN3, EPOR, EPPK1, EPRS1,
EPS15, EPS15L1, EPS8, EPS8L1, EPS8L2, EPSTI1, ERAL1, ERAP1, ERBB2, ERBB3, ERBB4, ERBIN, ERC2, ERCC1, ERCC3, ERCC4, ERCC5, ERCC6, ERCC6L2, EREG, ERF, ERFE, ERGIC1, ERGIC3, ERH,
ERI1, ERI2, ERICH1, ERICH6, ERLEC1, ERLIN1, ERLIN2, ERMARD, ERN1, ERO1A, ERO1B, ERRFI1, ERVK3-1, ESAM, ESCO1, ESF1, ESPL1, ESPN, ESR2, ESRP1, ESRP2, ESRRA, ESYT1, ESYT2, ETF1,
ETFA, ETFB, ETFDH, ETFRF1, ETHE1, ETNK2, ETS1, ETS2, ETV1, ETV2, ETV3, ETV4, ETV5, ETV6, ETV7, EVA1B, EVA1C, EVI2A, EVI2B, EVI5, EVI5L, EVL, EWSR1, EXD1, EXD2,
EXD3, EXOC1, EXOC2, EXOC3, EXOC3L1, EXOC3L4, EXOC5, EXOC6, EXOC7, EXOSC1, EXOSC10, EXOSC3, EXOSC4, EXOSC6, EXOSC8, EXPH5, EXT1, EXT2, EXTL1, EXTL2, EXTL3, EYA3, EZH2, EZR, F12,
F2R, F2RL3, F8, FA2H, FAABTP, FAAP100, FAAP20, FAAP24, FABP6, FADD, FADS1, FADS2, FADS3, FAF1, FAF2, FAH, FAHD1, FAHD2A, FAM107B, FAM110A, FAM111A, FAM111B, FAM114A1, FAM114A2, FAM117A,
FAM117B, FAM120AOS, FAM120B, FAM124A, FAM131A, FAM133B, FAM135A, FAM135B, FAM13B, FAM149B1, FAM161A, FAM161B, FAM162A, FAM167A, FAM168A, FAM168B, FAM171A1, FAM171A2, FAM174A, FAM174C, FAM177A1, FAM177B, FAM178B, FAM185A, FAM187A,
FAM193A, FAM193B, FAM199X, FAM20B, FAM216A, FAM217B, FAM219A, FAM219B, FAM220A, FAM221B, FAM222A, FAM222B, FAM227B, FAM228A, FAM228B, FAM229B, FAM234A, FAM234B, FAM241A, FAM241B, FAM24B, FAM3C, FAM47E, FAM50A, FAM53B,
FAM53C, FAM76A, FAM76B, FAM78A, FAM78B, FAM81A, FAM86B2, FAM89A, FAM89B, FAM8A1, FAM91A1, FAM9B, FAN1, FANCA, FANCC, FANCD2, FANCE, FANCG, FANCL, FANCM, FANK1, FAR1, FAR2, FARP1, FARP2,
FARS2, FARSA, FAS, FASN, FASTK, FASTKD2, FASTKD3, FASTKD4, FASTKD5, FAT1, FAT2, FAXC, FBF1, FBH1, FBLN1, FBLN2, FBN1, FBN2, FBRS, FBRSL1, FBXL12, FBXL13, FBXL14, FBXL16, FBXL17,
FBXL18, FBXL19, FBXL20, FBXL22, FBXL3, FBXL4, FBXL5, FBXL6, FBXL8, FBXL9P, FBXO10, FBXO11, FBXO17, FBXO22, FBXO24, FBXO27, FBXO3, FBXO30, FBXO31, FBXO32, FBXO33, FBXO34, FBXO36, FBXO38, FBXO4,
FBXO41, FBXO42, FBXO43, FBXO45, FBXO46, FBXO5, FBXO7, FBXO8, FBXW11, FBXW2, FBXW5, FBXW7, FBXW8, FBXW9, FCAMR, FCER2, FCF1, FCGR1A, FCHO1, FCHO2, FCHSD1, FCHSD2, FCMR, FCRL2, FCRL4,
FCRL5, FCRLA, FCSK, FDFT1, FDPS, FDX2, FDXACB1, FDXR, FECH, FEM1B, FER, FERMT3, FERRY3, FES, FEZ2, FGD2, FGD4, FGD5, FGD6, FGF11, FGF18, FGF9, FGFBP2, FGFR1, FGFR1OP2,
FGFR2, FGFR3, FGFRL1, FGL1, FGR, FH, FHIP1A, FHIP2A, FHIP2B, FHIT, FHL1, FHL2, FHOD3, FIBP, FIG4, FIGNL2, FILIP1, FILIP1L, FIS1, FIZ1, FJX1, FKBP10, FKBP14, FKBP15, FKBP1A,
FKBP2, FKBP4, FKBP5, FKBP7, FKBP8, FKBPL, FKRP, FKSG49, FKTN, FLACC1, FLCN, FLI1, FLII, FLNA, FLNB, FLOT1, FLOT2, FLT1, FLT3, FLT3LG, FLT4, FLVCR1, FLVCR2, FLYWCH1, FLYWCH2,
FMC1, FMNL1, FMNL3, FMO4, FMO5, FMOD, FMR1, FN1, FN3K, FNBP1, FNDC11, FNDC3A, FNDC3B, FNDC4, FNDC5, FNIP1, FNIP2, FNTA, FOCAD, FOS, FOSL1, FOSL2, FOXA3, FOXC1, FOXD1,
FOXD3, FOXE1, FOXF1, FOXH1, FOXJ2, FOXJ3, FOXK1, FOXK2, FOXM1, FOXN2, FOXN3, FOXO1, FOXO3, FOXO4, FOXO6, FOXP1, FOXP2, FOXP4, FPGS, FRA10AC1, FRAS1, FRAT2, FRG1, FRMD4A, FRMD4B,
FRMD6, FRMD8, FRMPD1, FRRS1, FRS2, FRS3, FRYL, FSBP, FSCN1, FSD1L, FSD2, FSIP1, FSIP2, FSTL3, FSTL4, FTCD, FTCDNL1, FTH1, FTL, FTSJ1, FTSJ3, FUBP1, FUBP3, FUCA1, FUCA2,
FUNDC2, FUOM, FUS, FUT1, FUT7, FUT8, FUZ, FXN, FXR2, FXYD2, FXYD6, FYB1, FYN, FYRD1, FYTTD1, FZD1, FZD10, FZD2, FZD4, FZD5, FZD7, FZD8, FZD9, G0S2, G2E3,
G3BP1, G3BP2, G6PC3, G6PD, GAA, GAB1, GAB2, GABARAP, GABARAPL1, GABARAPL2, GABPA, GABPB1, GABPB2, GABRA6, GABRB1, GABRB2, GABRB3, GABRG3, GABRP, GAD1, GADD45A, GADD45B, GADD45G, GADD45GIP1, GAK,
GAL3ST1, GAL3ST2, GALC, GALE, GALK2, GALM, GALNS, GALNT1, GALNT10, GALNT12, GALNT17, GALNT2, GALNT3, GALNT4, GALNT5, GALNT7, GALNT9, GALNTL6, GALT, GAMT, GAN, GANAB, GAP43, GAPDH, GAPVD1,
GAREM1, GAREM2, GARIN3, GARS1, GART, GAS2, GAS2L1, GAS2L3, GAS7, GATA1, GATA2, GATA3, GATA5, GATAD1, GATAD2A, GATB, GATC, GATD1, GATM, GBA1, GBA2, GBGT1, GBP4, GBP6, GCA,
GCC2, GCDH, GCFC2, GCGR, GCH1, GCKR, GCLC, GCLM, GCN1, GCNT1, GCSAM, GCSAML, GDA, GDE1, GDF10, GDF15, GDF6, GDF7, GDF9, GDI1, GDI2, GDPD3, GDPGP1, GEM, GEMIN4,
GEMIN6, GEMIN7, GEMIN8, GEN1, GET1, GET4, GFER, GFI1, GFI1B, GFM1, GFM2, GFOD1, GFOD2, GFPT1, GFPT2, GFRA1, GFUS, GGA1, GGA2, GGA3, GGACT, GGCT, GGCX, GGH, GGNBP2,
GGPS1, GGT1, GHRL, GID8, GIGYF1, GIGYF2, GIN1, GINM1, GINS1, GINS2, GINS3, GINS4, GIPC2, GIT2, GJA4, GJD2, GJD3, GK, GK5, GKAP1, GLA, GLB1, GLB1L, GLCCI1, GLCE,
GLDC, GLE1, GLG1, GLI1, GLI2, GLI3, GLI4, GLIPR1, GLIPR1L2, GLIS1, GLIS2, GLMN, GLRA1, GLRX2, GLRX3, GLS, GLT8D1, GLT8D2, GLTP, GLUD1, GLUD2, GLUL, GLYCTK, GLYR1, GM2A,
GMCL1, GMDS, GMEB1, GMEB2, GMFB, GMFG, GMIP, GMNN, GMPPA, GMPPB, GMPR, GMPR2, GMPS, GNA11, GNA13, GNA14, GNA15, GNAI2, GNAI3, GNAL, GNAO1, GNAS, GNB1, GNB1L, GNB2,
GNB4, GNE, GNG10, GNG2, GNG3, GNG4, GNG5, GNG7, GNG8, GNGT2, GNL1, GNL2, GNL3, GNLY, GNPDA1, GNPDA2, GNPNAT1, GNPTAB, GNPTG, GNS, GOLGA1, GOLGA2, GOLGA7, GOLGA8A, GOLGA8B,
GOLGA8M, GOLIM4, GOLM1, GOLM2, GOLPH3, GOLT1A, GOLT1B, GON4L, GON7, GORAB, GORASP1, GOSR1, GOSR2, GOT1, GOT2, GP1BA, GP1BB, GPAA1, GPALPP1, GPAM, GPANK1, GPAT4, GPATCH11, GPATCH2L, GPATCH3,
GPATCH4, GPATCH8, GPBAR1, GPBP1, GPBP1L1, GPC1, GPCPD1, GPD1L, GPD2, GPER1, GPHN, GPHRB, GPI, GPIHBP1, GPLD1, GPM6A, GPN1, GPN3, GPNMB, GPR107, GPR108, GPR12, GPR132, GPR137, GPR137B,
GPR137C, GPR141, GPR146, GPR148, GPR15, GPR153, GPR155, GPR157, GPR160, GPR162, GPR17, GPR171, GPR174, GPR176, GPR18, GPR180, GPR183, GPR19, GPR21, GPR27, GPR34, GPR35, GPR55, GPR82, GPR84
